GO term: L-methionine metabolic process
Species: Homo sapiens
Database: Gene Ontology annotations
Description: The chemical reactions and pathways involving L-methionine (2-amino-4-(methylthio)butanoic acid), a sulfur-containing, essential amino acid found in peptide linkage in proteins.
Identifier: GO:0006555
Synonyms: methionine metabolism
Parent terms: is a sulfur amino acid metabolic process; is a proteinogenic amino acid metabolic process
Child terms with annotated genes: L-methionine catabolic process (1); L-methionine cycle (10); L-methionine biosynthetic process (8)
Aspect: biological process
Evidence codes: IEA electronic annotation

Genes annotated directly (1):
- MTHFR (methylenetetrahydrofolate reductase): involved in, IEA

Further genes annotated to more specific terms (16):
ADI1 AHCY AHCYL1 AHCYL2 APIP BHMT BHMT2 ENOPH1 GNMT MAT1A MRI1 MTAP MTHFD1 MTR MTRR NIT2
